GO term: lymphangiogenesis
Species: Macaca mulatta
Database: Gene Ontology annotations
Description: Lymph vessel formation when new vessels emerge from the proliferation of pre-existing vessels.
Identifier: GO:0001946
Synonyms: lymph vessel formation
Parent terms: is a anatomical structure morphogenesis; is a anatomical structure formation involved in morphogenesis; part of lymph vessel morphogenesis
Child terms with annotated genes: branching involved in lymph vessel morphogenesis (1)
Aspect: biological process
Evidence codes: IBA biological aspect of ancestor; IEA electronic annotation

Genes annotated directly (3):
- CCBE1 (collagen and calcium binding EGF domains 1): involved in, IBA; IEA
- PTPN14 (protein tyrosine phosphatase non-receptor type 14): involved in, IBA; IEA
- SOX18 (SRY-box transcription factor 18): involved in, IBA; IEA

Genes annotated directly: involved in, IEA (5):
- ACVRL1 (activin A receptor like type 1)
- BMPR2 (bone morphogenetic protein receptor type 2)
- FLT4 (fms related receptor tyrosine kinase 4)
- FOXC2 (forkhead box C2)
- PROX1 (prospero homeobox 1)

Further genes annotated to more specific terms (1):
- TIE1 (tyrosine kinase with immunoglobulin like and EGF like domains 1)
